Organism: Bos taurus
Source: Gene Ontology annotations
Aspect: molecular function
Evidence codes: IBA biological aspect of ancestor; IEA electronic annotation

Genes annotated directly (5):
- A0A3Q1M3L6: enables, IBA
- A0AAA9U1D2: enables, IEA
- A0A3Q1LPG0: enables, IBA
- ADAM15 (ADAM metallopeptidase domain 15): enables, IEA
- CLEC4D (C-type lectin domain family 4 member D): enables, IEA

GO term: immunoglobulin receptor binding
Binding to one or more specific sites on an immunoglobulin receptor molecule.
Identifier: GO:0034987
Parent terms: is a signaling receptor binding
